Oxysterols receptor LXR-beta (NR1H2)
Therapeutic Target Database, clinical trial target

Gene: NR1H2
Synonyms: Ubiquitously-expressed nuclear receptor; Nuclear receptor subfamily 1 group H member 2; Nuclear receptor NER; Nuclear orphan receptor LXR-beta; NER; Liver X receptor beta; LXRbeta; LXRB
Class: Nuclear hormone receptor
Function: Binds preferentially to double-stranded oligonucleotide direct repeats having the consensus half-site sequence 5'-AGGTCA-3' and 4-nt spacing (DR-4). Regulates cholesterol uptake through MYLIP-dependent ubiquitination of LDLR, VLDLR and LRP8; DLDLR and LRP8. Interplays functionally with RORA for the regulation of genes involved in liver metabolism. Plays an anti-inflammatory role during the hepatic acute phase response by acting as a corepressor: inhibits the hepatic acute phase response by preventing dissociation of the N-Cor corepressor complex. Nuclear receptor that exhibits a ligand-dependent transcriptional activation activity.

Drugs by highest clinical status
Phase 2: VTB-38543 (agonist)
Investigative: Benzenesulfonyl (inhibitor); GSK-9772 (inhibitor); Riccardin C (inhibitor); 2-benzyl-4,5,6,7-tetrachloroisoindoline-1,3-dione (inhibitor); AZ12260493 (agonist); 4,17-dehydroxyriccardin C (inhibitor); 24(S)-hydroxycholesterol (agonist); 12,17-dehydroxyriccardin C (inhibitor); SR9238 (antagonist); WAY-254011 (inhibitor); acetyl-podocarpic dimer (agonist); 12-dehydroxyriccardin C (inhibitor); 4-dehydroxyriccardin C (inhibitor); GW-3965 (inhibitor); 24(S), 25-epoxycholesterol (agonist); N-{4-[2-(3-Methoxyphenyl)ethyl]phenyl}phthalimide (inhibitor); GSK2033 (antagonist); 17-dehydroxyriccardin C (inhibitor); 2-Benzyl-3-phenyl-7-(trifluoromethyl)-2H-indazole (inhibitor); desmosterol (agonist); 27-hydroxycholesterol (agonist); 22R-hydroxycholesterol (agonist); L-783483 (agonist); WAY-214950 (inhibitor); 2-Propanol, Isopropanol (inhibitor)
